Organism: Homo sapiens
Source: miEAA, GO Annotations indirect mature

microRNAs (1):
hsa-miR-193b-3p

microRNA set: kinetochore adaptor activity (GO:0140483)
